Phenotype: neuronal intranuclear inclusions
Species: Mus musculus
Database: Mouse Genome Informatics, Mammalian Phenotype annotations of single-gene genotypes
Description: presence of aggregates of protein within the nuclei of neurons; frequently seen in Huntington's disease
Identifier: MP:0004191
Parent terms: is a abnormal neuron morphology

Genes whose perturbation gives this phenotype (9):
- 2310039L15Rik (RIKEN cDNA 2310039L15 gene): 2310039L15Rik<Tg(Prnp-SNCA*A53T)23Mkle>/2310039L15Rik<+> PMID:12084935
- Atg5 (autophagy related 5): Atg5<tm1Nmz>/Atg5<tm1Nmz> PMID:16625204
- Atxn1 (ataxin 1): Atxn1<tm1Hzo>/Atxn1<+> PMID:12086639; Atxn1<tm1Hzo>/Atxn1<+> PMID:22053053
- Atxn3 (ataxin 3): Atxn3<tm1Hlp>/Atxn3<tm1Hlp> PMID:25320121; Atxn3<tm1Hlp>/Atxn3<+> PMID:25320121; Atxn3<tm2.1(ATXN3*)Mfig>/Atxn3<+> PMID:25301414
- Dync1h1 (dynein cytoplasmic 1 heavy chain 1): Dync1h1<Cra1>/Dync1h1<Cra1> PMID:12730604; Dync1h1<Loa>/Dync1h1<Loa> PMID:12730604
- Fmr1 (fragile X messenger ribonucleoprotein 1): Fmr1<tm2Cgr>/Y PMID:12700164
- Hprt1 (hypoxanthine phosphoribosyltransferase 1): Hprt1<tm1Detl>/Hprt1<tm1Detl> PMID:9413985; Hprt1<tm1Detl>/Y PMID:9413985; Hprt1<tm2Detl>/Hprt1<tm2Detl> PMID:12812988; 7 more
- Htt (huntingtin): Htt<tm2Detl>/Htt<tm2Detl> PMID:11152661; Htt<tm4Mem>/Htt<tm4Mem> PMID:10699173; Htt<tm4Mem>/Htt<+> PMID:10699173; 3 more
- Psap (prosaposin): Psap<tm2Suz>/Psap<tm2Suz> PMID:11371512; Psap<tm1Ggb>/Psap<tm1Ggb> PMID:17353235
